Compound: GW305074X
Species: Homo sapiens
Database: DSigDB
Evidence: kinase inhibitor profiling, GSK panel

Targets (1):
- MAPK3 (mitogen-activated protein kinase 3): 3.21% of control activity at 1uM
